# Glycerophospholipid Biosynthetic Process (GO:0046474)

Organism: Homo sapiens
Source: Enrichr library GO Biological Process 2026
Set type: genes annotated to a Gene Ontology biological process
Resource: http://www.geneontology.org/

Genes (134):
- ABHD3 (abhydrolase domain containing 3, phospholipase)
- ABHD4 (abhydrolase domain containing 4, N-acyl phospholipase B)
- ABHD5 (abhydrolase domain containing 5, lysophosphatidic acid acyltransferase)
- ABHD8 (abhydrolase domain containing 8)
- ACP6 (acid phosphatase 6, lysophosphatidic)
- AGPAT1 (1-acylglycerol-3-phosphate O-acyltransferase 1)
- AGPAT2 (1-acylglycerol-3-phosphate O-acyltransferase 2)
- AGPAT3 (1-acylglycerol-3-phosphate O-acyltransferase 3)
- AGPAT4 (1-acylglycerol-3-phosphate O-acyltransferase 4)
- AGPAT5 (1-acylglycerol-3-phosphate O-acyltransferase 5)
- ALOX15 (arachidonate 15-lipoxygenase)
- APOA1 (apolipoprotein A1)
- APOA2 (apolipoprotein A2)
- ARV1 (ARV1 fatty acid homeostasis modulator)
- CDS1 (CDP-diacylglycerol synthase 1)
- CDS2 (CDP-diacylglycerol synthase 2)
- CEPT1 (choline/ethanolamine phosphotransferase 1)
- CHAT (choline O-acetyltransferase)
- CHKA (choline kinase alpha)
- CHKB (choline kinase beta)
- CHPT1 (choline phosphotransferase 1)
- CLN3 (CLN3 lysosomal/endosomal transmembrane protein, battenin)
- CPNE1 (copine 1)
- CPNE3 (copine 3)
- CPNE6 (copine 6)
- CPNE7 (copine 7)
- CWH43 (cell wall biogenesis 43 C-terminal homolog)
- DGKA (diacylglycerol kinase alpha)
- DGKB (diacylglycerol kinase beta)
- DGKD (diacylglycerol kinase delta)
- DGKE (diacylglycerol kinase epsilon)
- DGKG (diacylglycerol kinase gamma)
- DGKH (diacylglycerol kinase eta)
- DGKI (diacylglycerol kinase iota)
- DGKK (diacylglycerol kinase kappa)
- DGKQ (diacylglycerol kinase theta)
- DGKZ (diacylglycerol kinase zeta)
- DPM1 (dolichyl-phosphate mannosyltransferase subunit 1, catalytic)
- DPM2 (dolichyl-phosphate mannosyltransferase subunit 2, regulatory)
- EFR3A (EFR3 homolog A)
- EFR3B (EFR3 homolog B)
- ETNK1 (ethanolamine kinase 1)
- ETNK2 (ethanolamine kinase 2)
- FAR1 (fatty acyl-CoA reductase 1)
- GNPAT (glyceronephosphate O-acyltransferase)
- GPAM (glycerol-3-phosphate acyltransferase, mitochondrial)
- GPAT2 (glycerol-3-phosphate acyltransferase 2, mitochondrial)
- GPAT3 (glycerol-3-phosphate acyltransferase 3)
- GPAT4 (glycerol-3-phosphate acyltransferase 4)
- HDHD5 (haloacid dehalogenase like hydrolase domain containing 5)
- HYCC1 (hyccin PI4KA lipid kinase complex subunit 1)
- HYCC2 (hyccin PI4KA lipid kinase complex subunit 2)
- IP6K1 (inositol hexakisphosphate kinase 1)
- IP6K2 (inositol hexakisphosphate kinase 2)
- IP6K3 (inositol hexakisphosphate kinase 3)
- ITPKA (inositol-trisphosphate 3-kinase A)
- ITPKB (inositol-trisphosphate 3-kinase B)
- ITPKC (inositol-trisphosphate 3-kinase C)
- LCAT (lecithin-cholesterol acyltransferase)
- LCLAT1 (lysocardiolipin acyltransferase 1)
- LIPH (lipase H)
- LIPI (lipase I)
- LPCAT1 (lysophosphatidylcholine acyltransferase 1)
- LPCAT2 (lysophosphatidylcholine acyltransferase 2)
- LPCAT3 (lysophosphatidylcholine acyltransferase 3)
- LPCAT4 (lysophosphatidylcholine acyltransferase 4)
- MFSD2A (MFSD2 lysolipid transporter A, lysophospholipid)
- MPPE1 (metallophosphoesterase 1)
- PCTP (phosphatidylcholine transfer protein)
- PCYT1A (phosphate cytidylyltransferase 1A, choline)
- PCYT1B (phosphate cytidylyltransferase 1B, choline)
- PCYT2 (phosphate cytidylyltransferase 2, ethanolamine)
- PEMT (phosphatidylethanolamine N-methyltransferase)
- PGAP1 (post-GPI attachment to proteins inositol deacylase 1)
- PGAP2 (post-GPI attachment to proteins 2)
- PGAP3 (post-GPI attachment to proteins phospholipase 3)
- PGAP4 (post-GPI attachment to proteins GalNAc transferase 4)
- PGS1 (phosphatidylglycerophosphate synthase 1)
- PI4K2A (phosphatidylinositol 4-kinase type 2 alpha)
- PI4K2B (phosphatidylinositol 4-kinase type 2 beta)
- PI4KA (phosphatidylinositol 4-kinase alpha)
- PI4KB (phosphatidylinositol 4-kinase beta)
- PIGA (phosphatidylinositol glycan anchor biosynthesis class A)
- PIGB (phosphatidylinositol glycan anchor biosynthesis class B)
- PIGC (phosphatidylinositol glycan anchor biosynthesis class C)
- PIGF (phosphatidylinositol glycan anchor biosynthesis class F)
- PIGG (phosphatidylinositol glycan anchor biosynthesis class G (EMM blood group))
- PIGH (phosphatidylinositol glycan anchor biosynthesis class H)
- PIGL (phosphatidylinositol glycan anchor biosynthesis class L)
- PIGM (phosphatidylinositol glycan anchor biosynthesis class M)
- PIGN (phosphatidylinositol glycan anchor biosynthesis class N)
- PIGO (phosphatidylinositol glycan anchor biosynthesis class O)
- PIGP (phosphatidylinositol glycan anchor biosynthesis class P)
- PIGQ (phosphatidylinositol glycan anchor biosynthesis class Q)
- PIGU (phosphatidylinositol glycan anchor biosynthesis class U)
- PIGV (phosphatidylinositol glycan anchor biosynthesis class V)
- PIGW (phosphatidylinositol glycan anchor biosynthesis class W)
- PIGY (phosphatidylinositol glycan anchor biosynthesis class Y)
- PIGZ (phosphatidylinositol glycan anchor biosynthesis class Z (Gwada blood group))
- PIK3C3 (phosphatidylinositol 3-kinase catalytic subunit type 3)
- PIK3CA (phosphatidylinositol-4,5-bisphosphate 3-kinase catalytic subunit alpha)
- PIK3CB (phosphatidylinositol-4,5-bisphosphate 3-kinase catalytic subunit beta)
- PIK3CG (phosphatidylinositol-4,5-bisphosphate 3-kinase catalytic subunit gamma)
- PIK3R1 (phosphoinositide-3-kinase regulatory subunit 1)
- PIP4K2A (phosphatidylinositol-5-phosphate 4-kinase type 2 alpha)
- PIP4K2B (phosphatidylinositol-5-phosphate 4-kinase type 2 beta)
- PIP4K2C (phosphatidylinositol-5-phosphate 4-kinase type 2 gamma)
- PIP5K1A (phosphatidylinositol-4-phosphate 5-kinase type 1 alpha)
- PIP5K1B (phosphatidylinositol-4-phosphate 5-kinase type 1 beta)
- PIP5K1C (phosphatidylinositol-4-phosphate 5-kinase type 1 gamma)
- PIP5KL1 (phosphatidylinositol-4-phosphate 5-kinase like 1)
- PISD (phosphatidylserine decarboxylase)
- PLA2G4A (phospholipase A2 group IVA)
- PLA2G4C (phospholipase A2 group IVC)
- PLD1 (phospholipase D1)
- PLD2 (phospholipase D2)
- PLSCR1 (phospholipid scramblase 1)
- PNPLA3 (patatin like domain 3, 1-acylglycerol-3-phosphate O-acyltransferase)
- PTDSS1 (phosphatidylserine synthase 1)
- PTDSS2 (phosphatidylserine synthase 2)
- SELENOI (selenoprotein I)
- SLC30A5 (solute carrier family 30 member 5)
- SLC44A1 (solute carrier family 44 member 1)
- SLC44A2 (solute carrier family 44 member 2 (CTL2 blood group))
- SLC44A3 (solute carrier family 44 member 3)
- SLC44A4 (solute carrier family 44 member 4)
- SLC44A5 (solute carrier family 44 member 5)
- SMG1 (SMG1 nonsense mediated mRNA decay associated PI3K related kinase)
- STARD10 (StAR related lipid transfer domain containing 10)
- STARD7 (StAR related lipid transfer domain containing 7)
- TAMM41 (TAM41 mitochondrial translocator assembly and maintenance homolog)
- TMEM150A (transmembrane protein 150A)
- TTC7A (tetratricopeptide repeat domain 7A)
- TTC7B (tetratricopeptide repeat domain 7B)
